Organism: Gallus gallus
Source: Gene Ontology annotations
Aspect: molecular function
Evidence codes: IBA biological aspect of ancestor; IEA electronic annotation

Genes annotated directly (2):
- PDHX (pyruvate dehydrogenase complex component X): enables, IEA
- DLAT (dihydrolipoamide S-acetyltransferase): enables, IEA; IBA

GO term: dihydrolipoyllysine-residue acetyltransferase activity
Catalysis of the reaction: N(6)-[(R)-dihydrolipoyl]-L-lysyl-[protein] + acetyl-CoA = N(6)-[(R)-S(8)-acetyldihydrolipoyl]-L-lysyl-[protein] + CoA.
Identifier: GO:0004742
Synonyms: dihydrolipoamide S-acetyltransferase activity
Parent terms: is a S-acetyltransferase activity; is a catalytic activity, acting on a protein
